# cataract 19 multiple types

Organism: Mus musculus
Source: Alliance of Genome Resources disease annotations
Evidence codes: IEA electronic annotation; TAS traceable author statement

A cataract that has material basis in homozygous mutation in the LIM2 gene on chromosome 19q13.

Associated genes (1):
- Lim2 (lens intrinsic membrane protein 2): implicated, TAS (Lim2<To3>) PMID:9238094; TAS (Tg(Lim2*G15V)1Rlc) PMID:10851259 | implicated via orthology, IEA based on LIM2 (Hsa)

Identifier: DOID:0110263
Synonyms: CATARACT 19; CTRCT19; LIM2-RELATED CONDITION
Parent terms: is a autosomal recessive disease; is a cataract
